Organism: Dictyostelium discoideum
Source: Gene Ontology annotations
Aspect: molecular function
Evidence codes: IEA electronic annotation

Genes annotated directly (1):
- DDB_G0292042 (glucose-methanol-choline oxidoreductase): enables, IEA

GO term: long-chain-alcohol oxidase activity
Catalysis of the reaction: 2 long-chain alcohol + O2 = 2 long-chain aldehyde + 2 H2O.
Identifier: GO:0046577
Synonyms: fatty alcohol oxidase activity; long-chain fatty alcohol oxidase activity
Parent terms: is a oxidoreductase activity, acting on the CH-OH group of donors, oxygen as acceptor
